Organism: Mus musculus
Source: MSigDB 2026.2.Mm, GO biological process

Members (33):
Plec, Nos3, Hdac5, Mapk7, Klf4, Cited2, Ass1, Tgfb1, Mmp2, Socs5, Pkd2, Akt1, Klf2, Ptk2b, Abcc1, Mef2c, Has2, Spp1, Nfe2l2, Ift88, Smad6, Mtss1, Hdac3, Xbp1, Gpr68,
Src, P2rx4, Abca1, Smad7, Pkd1, Car2, Ptgs2, P2rx7

Set: GOBP_RESPONSE_TO_FLUID_SHEAR_STRESS
response to fluid shear stress
Exact source: GO:0034405
